Organism: Rattus norvegicus
Source: Gene Ontology annotations
Aspect: molecular function
Evidence codes: IBA biological aspect of ancestor; IDA direct assay; IEA electronic annotation; ISO sequence orthology

Genes annotated directly (2):
- Ido1: enables, IDA PMID:11513477; IBA; IEA; ISO
- Ido2: enables, IBA; IEA; ISO

GO term: indoleamine 2,3-dioxygenase activity
Catalysis of the reaction: D-tryptophan + O2 = N-formyl-D-kynurenine.
Identifier: GO:0033754
Parent terms: is a oxidoreductase activity, acting on single donors with incorporation of molecular oxygen, incorporation of two atoms of oxygen
